long QT syndrome 9
Mus musculus, Alliance of Genome Resources disease annotations

A long QT syndrome that has material basis in mutation of the CAV3 gene on chromosome 3p25.3.

Identifier: DOID:0110650
Synonyms: Long Qt Syndrome 2-9; LQT9
Parent terms: is a autosomal dominant disease; is a digenic disease; is a long QT syndrome
Evidence codes: IEA electronic annotation

Associated genes (1):
- Cav3 (caveolin 3): implicated via orthology, IEA based on CAV3 (Hsa)
